immunodeficiency 117
Rattus norvegicus, Alliance of Genome Resources disease annotations

A T cell and NK cell immunodeficiency that is characterized by increased susceptibility to disseminated mycobacterial infection apparent in early childhood and that has material basis in homozygous mutation in the IRF1 gene on chromosome 5q31.

Identifier: DOID:0061083
Synonyms: IMD117; Immunodeficiency 117, mycobacteriosis, autosomal recessive
Parent terms: is a autosomal recessive disease; is a T cell and NK cell immunodeficiency; is a Nontuberculous Mycobacterium Infections
Evidence codes: IEA electronic annotation

Associated genes (1):
- Irf1 (interferon regulatory factor 1): implicated via orthology, IEA based on IRF1 (Hsa)
